Set: Keratan sulfate biosynthesis
Species: Homo sapiens
Database: Harmonizome dataset Reactome Pathways 2014
Description: The chemical reactions and pathways resulting in the formation of keratan sulfate, a glycosaminoglycan with repeat units consisting of beta-1,4-linked D-galactopyranosyl-beta-(1,4)-N-acetyl-D-glucosamine 6-sulfate and with variable amounts of fucose, sialic acid and mannose units; keratan sulfate chains are covalently linked by a glycosidic attachment through the trisaccharide galactosyl-galactosyl-xylose to peptidyl-threonine or serine residues. (Gene Ontology, GO_0018146)
Link: http://www.reactome.org/PathwayBrowser/#/R-HSA-2022854
Set type: pathway

Genes (28):
ACAN, B3GNT1, B3GNT2, B3GNT3, B3GNT4, B3GNT7, B4GALT1, B4GALT2, B4GALT3, B4GALT4, B4GALT5, B4GALT6, CHST1, CHST2, CHST5, CHST6, FMOD, KERA, LUM, OGN, OMD, PRELP, SLC35D2, ST3GAL1, ST3GAL2,
ST3GAL3, ST3GAL4, ST3GAL6
